GO term: ABC-type peptide antigen transporter activity
Species: Homo sapiens
Database: Gene Ontology annotations
Description: Catalysis of the reaction: peptide antigen(in) + ATP = peptide antigen(out) + ADP + phosphate.
Identifier: GO:0015433
Synonyms: ATP-dependent peptide antigen transmembrane transporter activity; major histocompatibility peptide transporter activity; peptide antigen-transporting ATPase activity
Parent terms: is a ABC-type peptide transporter activity
Aspect: molecular function
Evidence codes: EXP inferred from experiment; IBA biological aspect of ancestor; IDA direct assay; IEA electronic annotation; IGI genetic interaction; IMP mutant phenotype; NAS non-traceable author statement

Genes annotated directly (2):
- TAP1 (transporter 1, ATP binding cassette subfamily B member): contributes to, IGI with TAP2 PMID:7673167 | enables, IDA (part of antigen processing and presentation of endogenous peptide antigen via MHC class I; occurs in endoplasmic reticulum membrane) PMID:11133832; EXP PMID:11274390; IMP PMID:17418234; IDA PMID:25377891; 3 more
- TAP2 (transporter 2, ATP binding cassette subfamily B member): contributes to, IGI with TAP1 PMID:7673167 | enables, EXP PMID:11274390; IMP PMID:1538751; IDA PMID:25377891; IMP PMID:25656091; 1 more

Complexes and other annotated entities (1):
- TAP antigen peptide transporter complex: enables, NAS PMID:38805290
